# positive regulation of brown fat cell proliferation (GO:0070349)

Organism: Rattus norvegicus
Source: miEAA, GO Annotations indirect mature

microRNAs (7):
- rno-miR-214-3p
- rno-miR-320-3p
- rno-miR-322-5p
- rno-miR-331-3p
- rno-miR-494-3p
- rno-miR-99a-5p
- rno-miR-9a-5p
